# spastic paraparesis

Organism: Homo sapiens
Source: Harmonizome dataset HPO Gene-Disease Associations
Set type: phenotype
Association: gene-phenotype associations by mapping disease genes to disease phenotypes
Measurement: association by data aggregation

Genes (13):
- COASY (Coenzyme A synthase)
- EDNRB (endothelin receptor type B)
- GJC2 (gap junction protein gamma 2)
- SLC25A15 (solute carrier family 25 member 15)
- SOX10 (SRY-box transcription factor 10)
- MTPAP (mitochondrial poly(A) polymerase)
- WDR45 (WD repeat domain 45)
- SLC30A10 (solute carrier family 30 member 10)
- SPG21 (SPG21 abhydrolase domain containing, maspardin)
- GBA1 (glucosylceramidase beta 1)
- AFG3L2 (AFG3 like matrix AAA peptidase subunit 2)
- TTC19 (tetratricopeptide repeat domain 19)
- AIMP1 (aminoacyl tRNA synthetase complex interacting multifunctional protein 1)

Link: http://compbio.charite.de/hpoweb/showterm?id=HP:0002313
